# ZNF595 (zinc finger protein 595)

Organism: Homo sapiens
Source: ChEA3 tissue library, hematopoietic
Content: genes co-expressed with the factor in samples of this tissue

Co-expressed genes (300):
VDAC2P2, BPIFB2, MARK2P17, TUBE1, PSG9, KANSL1, SPDYE14, RP11-407P15.1, RAB39B, RFPL3S, CTD-2179L22.1, PIERCE2, RP11-123C5.5, CTA-351J1.1, ZNF546, RPL23AP24, NMU, RP11-702C7.1, HBE1, BORCS8P1, POU3F4, MTND1P6, MOS, H2AC1, RP11-655G22.2,
SUMO2P16, TTC8, DSCR4, OR14K1, SMARCE1P6, SSX1, CKMT2, ZNF418, H2BC1, UQCRH, RP1-28C20.1, MRPL48P1, RLIMP2, VENTXP3, CT47A1, OR7E39P, HBZ, LAMP2, RP11-91P24.1, SNAI1P1, RHOXF2, DUOXA2, CTD-2134P3.2, DUTP6, RP11-1113L8.7,
H2BP2, SSBP2, RP11-460N20.4, IMMP1LP1, CTD-2269E23.2, TGIF2LX, CSAG1, VENTXP7, RP11-408A13.2, PAGE1, ZSCAN5A, PES1P1, EXOG, AC006538.4, RP11-758I14.3, RPL12P20, CPED1, CH17-232I21.1, RP11-561C5.4, C21orf91, TMEM253, OR51Q1, XAGE3, VCX, DRC8,
RP11-671E7.1, RP11-466P24.5, CT55, CFAP95, NYNRIN, MAGEC1, PAGE5, RP11-104C4.4, UBQLN2, MAGEB2, GAGE1, ZNF107, CEBPZOS, PLEKHG4B, STARD3NL, USP3, RPS10P16, ZNF69, GAGE12J, DGLUCY, PMPCAP1, RP11-81B23.1, TMED11P, KRT12, TNNI3,
OR52D1, TMEM247, LINC01556, UBA52P3, GIP, TMEM131L, PIGS, RP11-561N12.2, H2BC15, RP11-344N17.11, STAMBP, PPDPFL, LRRC36, H3C13, FMR1NB, RP11-1180F24.3, MTNR1A, RP11-215A19.2, ZNF430, IFNWP9, C1GALT1P1, H2AC11, CATSPERD, FAM178B, LRRC57,
HSPE1, DSCR8, RP11-626A5.2, HMGB1P22, THG1L, RP4-613B23.5, RASL12, MRPL48, NAA11, RP5-1014O16.10, MAGEA6, CTCFL, MAP3K13, ATP5MK, C2orf15, PDCD1LG2, SSBP1, SPRR2C, TBC1D30, RP11-666A8.11, GUF1, CMSS1, IMPDH1P4, ATP5PF, CH17-132F21.4,
RPS4XP15, CDC14B, KB-1183D5.16, SLC25A1P3, NBEA, RPL29P23, ANKRD62P1, URGCP-MRPS24, HSD17B7P1, TSLIG1, KLK1, IGHVII-74-1, NPFFR1, RP11-752G15.4, RPL3P13, PRKAR1B, CHMP7, MAGEB1, RAP2CP1, ZNF461, CYCS, LUZP4, HAMP, IGHVII-46-1, MICOS10,
TUBGCP5, ETFRF1, MTFR1L, SNHG28, UBE2L3, RP11-554D14.2, SCRG1, SNCG, BOLA3, MRAP, ATP5MF, POLR2CP1, INTS6, HMGN2P6, RP11-347H15.5, ANKRD26, RAB40B, ESYT3, DAOA, OR2AT4, ARMC10, TUFT1, BTBD8, DNAJB14, CACNA1G,
KLHL3, MKRN9P, RP11-9M16.3, PCDHB1, MAGEA2B, GID8, SCN1B, DNAJC19, RP11-476I15.6, VN1R35P, TPTEP1, ETV5, R3HCC1L, ASAH2B, EIF4A1P11, H4C2, TMEM267, XXYLT1, CSAG3, RP11-775L16.1, CASP2, MED15P4, CARM1LP, AC012512.1, HSPA4L,
LAG3, MED15P9, TBC1D31, VENTXP5, RP11-685B14.1, TTYH1, TEKT4P2, H2AC17, RP11-386I14.3, MRPS17P1, MAGEA9, FBXO27, OR10D3, TMEM67, OR52H2P, GGT6, CLPSL2, RERG, SLC29A4, TLE1P1, RP11-231P20.2, WBP1LP10, RAD52, SYT14P1, RP11-344N17.3,
RP11-381O7.3, GTSF1, HMGN1P16, TCF23, RP11-472E5.3, SBSPON, MESTP4, ERC2, DNAJB4, CXorf38, SLC28A2, LGI1, RPL12P44, PRM2, CCDC116, KLK7, CYP1D1P, FRRS1, SERHL2, TSPAN10, RBMXP4, ZNF969P, SRSF3, HHATL, CST9LP2,
MAS1, RP5-961K14.2, NDUFB1, RP11-641C17.3, CCDC142, NDUFS5, NBAS, CCDC200, KRT8P41, AOX3P, ZNF383, ZNF280A, GBX2, TMCC1, TMPRSS4, MAGEB6B, AP000705.6, SCG3, TTC39C, RP11-1281K21.1, LINC00431, AL365202.1, CCDC198, TMEM231, UQCRHP4
